Organism: Homo sapiens
Source: Enrichr library TISSUES Curated 2025
Set type: genes or proteins expressed in a tissue or cell type
Resource: https://tissues.jensenlab.org/Search

Genes (15):
AKAP3, AKAP4, ATP1B1, WARS1, OR7A5, DNAI1, CD46, IZUMO4, CCIN, SPACA3, OR7A10, PRM2, SPATA6, ODF1, EXO1

Set: SPERMATOZOON
